autosomal recessive distal hereditary motor neuronopathy 4
Xenopus laevis, Alliance of Genome Resources disease annotations

An autosomal recessive distal hereditary motor neuronopathy characterized by onset in early childhood of rapidly progressing proximal muscle weakness with an early involvement of foot and hand muscles that has material basis in homozygous or compound heterozygous mutation in PLEKHG5 on 1p36.31.

Identifier: DOID:0111213
Synonyms: autosomal recessive distal spinal muscular atrophy 4; autosomal recessive distal spinal muscular atrophy type 4; autosomal recessive lower motor neuron disease with childhood onset; distal hereditary motor neuropathy, autosomal recessive 4; distal spinal muscular atrophy type 4; DSMA4
Parent terms: is a autosomal recessive distal hereditary motor neuronopathy
Evidence codes: IEA electronic annotation

Associated genes (2):
- plekhg5.L (pleckstrin homology and RhoGEF domain containing G5 L homeolog): implicated via orthology, IEA based on PLEKHG5 (Hsa)
- plekhg5.S (pleckstrin homology and RhoGEF domain containing G5 S homeolog): implicated via orthology, IEA based on PLEKHG5 (Hsa)
